GO term: pancreatic A cell fate commitment
Species: Mus musculus
Database: Gene Ontology annotations
Description: The commitment of a cell to a pancreatic A cell and its capacity to differentiate into a pancreatic A cell. A pancreatic A cell is a cell in the pancreas that secretes glucagon.
Identifier: GO:0003326
Parent terms: is a epithelial cell fate commitment; part of pancreatic A cell differentiation
Aspect: biological process
Evidence codes: IGI genetic interaction; IMP mutant phenotype

Genes annotated directly (2):
- Neurod1 (neurogenic differentiation 1): acts upstream of or within, IGI with Nkx2-2 (occurs in pancreas; results in commitment to pancreatic A cell) PMID:17988662
- Nkx2-2 (NK2 homeobox 2): acts upstream of or within, IMP (occurs in pancreas; results in commitment to type B pancreatic cell) PMID:17202186; IGI with Neurod1 (occurs in pancreas; results in commitment to pancreatic A cell) PMID:17988662
